Gene set: RPMI7951 SKIN TenPx01
Species: Homo sapiens
Database: Enrichr library CCLE Proteomics 2020
Set type: proteins with high abundance in a cell line or tissue by mass spectrometry
Resource: https://portals.broadinstitute.org/ccle

Genes (91):
ABCC6, ANKLE1, ANKRD31, APOBEC3G, ARPC1A, ATMIN, B4GALT2, C6orf141, CAPN6, CASD1, CCDC141, CDC25B, CDKN2D, CERCAM, CERK, CHST10, CKAP2L, COL2A1, COL6A1, COL6A2, CRPPA, CYP4F22, DAB1, DDR2, DENND2A,
DLC1, DNAJB5, DNM1, DYNLT3, E2F3, ECSCR, EFR3B, ERAP2, FAP, FBLN2, FGD5, FMO3, GLB1L, GPR39, GSTT2, GUCD1, HECW1, HECW2, HIPK3, ITGA11, JAKMIP2, LRRC15, LRRCC1, MAGEA12, MAP2K5,
MID2, MINDY3, MT1L, NRBF2, P4HA2, PIF1, PLAU, PLP2, POTEI, PPP2R5B, PPP3R2, PRNP, PRRX2, RCN3, RYK, SEMA3D, SERPINA5, SH2B3, SH2D2A, SHQ1, SLC37A1, SLC37A2, SLC39A13, SNPH, SPHK1,
STOML1, STYK1, SUSD5, TGM5, THEMIS, THRA, THY1, TIAM2, TMEM45A, TNFRSF13B, TNFSF10, TRIM62, VAT1L, WNT5A, WRAP73, WSB1
